# PMC9710780-pone.0278155.s001.xlsx-Up-reg DEG-L56CCb

Organism: Homo sapiens
Source: Enrichr library Rummagene signatures
Set type: gene sets mined from supplementary tables of open-access papers
Resource: https://rummagene.com/

Labelled up (98):
ADAMTS2 ADGRL3 ADGRV1 AFF2 AFF3 AK5 AMPH ANKMY2 ARG2 ATRNL1 BBS9 BNIP3L BTBD9 CADM1 CADM2 CADPS CBLN2 CDH10 CDH18 CHL1 CLU CLVS2 CNTN1 CNTNAP3 CNTNAP3B
CNTNAP3C DCC DGKG DIAPH2 DMD DNM3 DPYD EPHA7 EXOC2 FAM135B FRMD5 FSTL5 GABRB1 GALNT16 GLRA3 GPC5 GRIA4 GRM1 HSPA1B HSPB1 IKZF2 IL1RAPL1 INO80D INPP4B IQCJ-SCHIP1
ITGA9 KCNIP2 KIF13A LAMA2 LMO3 LRBA LSAMP MAGI2 MAGI3 MAP2K4 MAPK10 MBNL1 MCTP1 MCUB MOXD1 MSH4 NCOA1 NR3C2 PBX3 PKP4 PLCG2 PLCL1 PLXDC2 PTPN13 PTPRK
QKI RALYL RAPGEF2 RASGRF2 RFX3 ROBO1 ROBO2 RPS6KC1 SCN3A SEMA3A SEMA6A SLC26A3 SNTG1 SOX5 SPOCK3 STIP1 SYN3 TCF4 TENM2 TFDP2 TLE4 TRHDE TRPC4

Study: PMC9710780
